Organism: Homo sapiens
Source: Enrichr library DisGeNET
Set type: genes associated with a disease
Resource: https://www.disgenet.org

Genes (21):
CHAT, MPZ, MPO, RAI1, ABCC8, RMRP, GH1, IL2, GFPT1, DOK7, CHRNE, INS, MPV17, GCK, COLQ, SKIC3, PIK3R1, CBLIF, PMP22, PDX1, KCNJ11

Set: Abnormality of the immune system
